# Elf1 (E74 like ETS transcription factor 1) (part 3 of 4)

Organism: Mus musculus
Source: UniBind robust binding sites
Method: ChIP-seq peaks with a well-placed motif match, within 1000 bases of a transcription start site; from most of the collection's experiments

Genes with a site, most supported first, continued:
Gpr18, Tmtc4, Rimoc1, Gm2093, Card6, Sub1, Cct5, Atpsckmt, Gm10384, Gm8705, Klf10, Oxr1, Eny2, Nudcd1, Zhx1, Gm29394, Phf20l1, ENSMUSG00000099958, ENSMUSG00000099034, Eef1d, Tigd5, Slc39a4, Kifc2, Zftraf1, Zfp647,
1110038F14Rik, Ift27, Gm49694, Csf2rb2, Csf2rb, Il2rb, C1qtnf6, Sh3bp1, Gm10863, Ddx17, Cbx7, Grap2, Tef, Pmm1, Ccdc134, Smdt1, Serhl, Tspo, Parvg, Siral2, Pim3, Arsa, Alg10, Mir7648, Rnd1,
4930578M01Rik, Atf1, Bin2, I730030J21Rik, Soat2, Itgb7, Pfdn5, Sp1, ENSMUSG00000052414, Atf7, Atp5mc2, Mir688, Zfp597, Dnaja3, Prkdc, Ccdc116, Ydjc, Crkl, Slc25a1, Prodh, Tango2, Comt, Txnrd2, Cdc45, Ufd1,
Hira, Mrpl40, Eif2b5, C730014E05Rik, Lpp, Nrros, Dynlt2b, Hspbap1, Poglut1, Atp6v1a, Rmp64, Btla, ENSMUSG00000087066, Cd47, Cep97, Trmt10c, Dcbld2, ENSMUSG00000086827, Riox2, Arl6, 4930547E14Rik, 4930478L05Rik, D16Ertd472e, Gm49704, Dop1b,
Psmg1, C2cd2, Tfb1m, 1700102H20Rik, Tulp4, Ezr, Mpc1, Rgmb, Lnpep, Zfp54, Gm50433, Zfp52, 9330136K24Rik, Zfp995, Zfp944, Zfp758, Zfp946, 6330415G19Rik, Zfp213, Flywch1, Gm16275, Abca3, Ift140, Ube2i, Wdr90,
Gm50275, Ergic1, Gm50295, Smim29, ENSMUSG00000116884, Rps10, ENSMUSG00000087387, Gm49804, Ilrun, Snrpc, Rpl10a, Gm49889, Btbd9, Gm50240, Brd4, Zfp101, Hnrnpm, Rab11b, ENSMUSG00000090952, Kifc1, Daxx, BC051226, Zbtb22, Rgl2, Pfdn6,
Wdr46, B3galt4, Rps18, Vps52, Slc39a7, Rxrb, Gm20427, Btnl2, Gpsm3, Agpat1, Atf6b, Dxo, Whr1, Nelfe, Skic2, Lsm2, ENSMUSG00000073415, Clic1, Csnk2b, Gpank1, D17H6S53E, Gm20522, Bag6, Lst1, Atp6v1g2,
Nfkbil1, Ddx39b, Gm22589, H2-D1, Cchcr1, Tcf19, Ppp1r18, Mrps18b, Ppp1r10, Abcf1, Gnl1, Prr3, Trim39, Trim26, Enpp4, Spats1, Rsph9, Mir6976, Mea1, Klhdc3, Trerf1, Dazl, Kat2b, Pot1b, Sema6b,
Safb2, Safb, Ndufa11, Vmac, Khsrp, Dennd1c, Tnfsf9, Gm11110, Vav1, Fbxl17, Gm17133, Ankrd12, Zbtb14, Lbh, Fez2, Dhx57, Morn2, Gm19696, Srbd1, Prkce, Rhoq, Fbxo11, Thoc1, Gprasp3, Ankrd29,
Ss18, Rnf125, Iws1, ENSMUSG00000089529, Mir6361, Fam13b, Sting1, Pura, Pfdn1, ENSMUSG00000065145, Tnfaip8, Nedd4l, Mppe1, 4930546C10Rik, Mex3c, Smad4, Ier3ip1, ENSMUSG00000117732, Hdhd2, F830208F22Rik, Slc66a2, Ptgr3, Socs6, Tesmin, Kmt5b,
Tcirg1, Aip, Coro1b, Pold4, Grk2, Mus81, ENSMUSG00000117966, Map3k11, Pcnx3, Rps6ka4, Gpr137, Bad, Ppp1r14b, Fermt3, Stip1, Slc3a2, Bscl2, Cd5, Ms4a6b, Mrpl16, Zfand5, Klf9, Dock8, Plgrkt, Ifit2,
Fgfbp3, Slc35g1, Tctn3, Entpd1, Ccnj, Pgam1, Ubtd1, Dnmbp, Lzts2, ENSMUSG00000100417, Ldb1, Nt5c2, Calhm2, Mxi1, Smndc1, ENSMUSG00000117768, Nanos1, Frmd4a, Camk1d, Celf2, Taf3, ENSMUSG00000103570, Stam, Stamos, ENSMUSG00000086340,
Bmi1, Gm38287, Ubac1, Sec16a, 0610009E02Rik, Surf4, Stkld1, Cacfd1, Cercam, Sptan1, Endog, Dolpp1, Lrsam1, Rpl12, Zbtb34, Phf19, Pdcl, Acvr2a, Rbm43, Ly75, Ppig, Itga6, Hnrnpa3, Gm24574, Agps,
Ube2e3, Dnajc10, Calcrl, Btbd18, Selenoh, Ptpmt1, ENSMUSG00000091037, Celf1, Spi1, Ambra1, Phf21a, Prdm11, Eif2ak4, Rpusd2, Knl1, Ndufaf1, Rtf1, AV039307, Ttbk2, Mapda, Lcmt2, Trp53bp1, Golm2, Gm14019, Slc28a2,
Gm14086, Atp8b4, Dusp2, Bcl2l11, Tmem87b, Polr1b, Gm14029, Atrn, ENSMUSG00000085566, Spef1, Cdc25b, Pank2, ENSMUSG00000082044, Zfp133-ps, Polr3f, Dzank1, Cst3, Zfp1001, Slc52a3, Tbc1d20, Trib3, Tspyl3, Mapre1, E2f1, Pxmp4,
Dynlrb1, Ppp1r16b, Fitm2, ENSMUSG00000053353, Pcif1, Eya2, Prex1, Znfx1, Zfas1, Gm25878, ENSMUSG00000098430, B4galt5, Snai1, Nfatc2, Zfp64, Mims2, Zbp1, Atp5f1e, Gid8, Slc17a9, Ppdpf, Fndc11, Lime1, ENSMUSG00000088004, Lrrcc1,
Tnik, Eif5a2, 1700112D23Rik, Gpr160, Zmat3, Zfp639, ENSMUSG00000106441, Gm37589, Gm26850, Tiparp, Golim4, Gm37256, Mettl25b, Isg20l2, Slc25a44, ENSMUSG00000093390, Ash1l, Dap3, Rusc1, Scamp3, Muc1, Atp8b2, Slc39a1, S100a13, S100a1,
S100a3, Cdc42se1, Mllt11, Prune1, Ctss, Golph3l, Gm42671, Rprd2, Aph1a, H2ac21, Gm15444, ENSMUSG00000106431, Notch2, Atp1a1, Slc22a15, Hipk1, Gm15471, Rsbn1, Phtf1, Phtf1os, Rap1a, Cd53, Stxbp3, Slc72a1, ENSMUSG00000057359,
Mir760, ENSMUSG00000105057, Usp53, Larp7, Zgrf1, Lef1, Papss1, Ppa2, Gm43254, Ppp3ca, Stpg2, Gbp7, 9530052C20Rik, Spata1, Gng5, Dnajb4, Fubp1, Miga1, Pigk, Lyn, Ndufaf6, Pdp1, 1700123M08Rik, Decr1, Osgin2,
Ripk2, Parail, Pnisr, Coq3, 4930509K18Rik, Atosb, ENSMUSG00000087142, Zbtb5, Aldh1b1, Tdrd7, Anp32b, Nans, Rad23b, Gm12596, Wdr31, Klhl9, Gm26566, Tusc1, Gm12708, Slc35d1, Tut4, Mob3c, Lrrc41, Uqcrh, Mast2,
Ccdc163, Mmachc, ENSMUSG00000086417, Hyi, Elovl1, Gm12898, Ccdc30, Ppie, Eva1b, Psmb2, Trim62, Ptp4a2, Pef1, Laptm5, Epb41, ENSMUSG00000070717, Ppp1r8, Pigv, Crybg2, Cep85, Aunip, Rsrp1, Nipal3, Id3, Kdm1a,
ENSMUSG00000085823, ENSMUSG00000087943, ENSMUSG00000092909, Gm52956, Ubr4, Cplane2, Vps13d, Zfp984, Gm20707, Nppb, Lzic, Nmnat1, Pik3cd, H6pd, Vamp3, Klhl21, Gm9768, Faap20, Slc35e2, Atad3a, Atad3aos, Gm37090, Gm16008, Gatad1, Dbf4,
Slc25a40, Rsbn1l, Gm43215, Fgl2, Orc5, 6030443J06Rik, 5031425E22Rik, Slc4a2, Nub1, Abhd1, Gm43659, Gm43312, Depdc5, ENSMUSG00000081618, Slbp, ENSMUSG00000106834, Sh3bp2, Add1, Mir7036b, Htt, Stx18, Cpeb2, Gm43183, Lap3, Lcorl,
ENSMUSG00000105459, Sepsecs, C030018K13Rik, Atp10d, Fip1l1, Tmem165, Srp72, Ythdc1, Anxa3, Lin54, Gbp9, Gbp8, Gbp4, Lrrc8c, Btbd8, Gfi1, ENSMUSG00000090030, Rpl5, Dr1, Idua, Fgfrl1, ENSMUSG00000072762, Zfp932, ENSMUSG00000097863, Selplg,
Oasl2, Acads, Rplp0, Gm13842, Fbxw8, Atxn2, Sh2b3, Ppp1cc, Vps29, Rad9b, Psmd9, Kntc1, Rsrc2, Bri3bp, Aacs, Psph, Vkorc1l1, Tmem248, Gm6598, Baz1b, Ap1s1, Trim56, Zscan21, Zfand2a, Gm42424,
Micall2, Eif3b, Lfng, ENSMUSG00000093344, Fbxl18, Zfp316, BC030343, Ints15, Gm42501, Lmtk2, D5Ertd605e, Pan3, Brca2, Pon3, Pon2, Sem1, Smim30, 1110019D14Rik, Capza2, St7, Fam3c, Arf5, Cep41, Cnot4, Fam131b,
Tpk1, Zfp746, Krabd3, Gm16630, Gimap8, Gimap6, Gm28053, Gimap1, Ccdc126, Hnrnpa2b1, Cbx3, Hoxa4, ENSMUSG00000081872, Herc3, Tigd2, Smarcad1, Rnf103, Kdm3a, ENSMUSG00000108371, Usp39, 0610030E20Rik, Rnf181, Capg, Kcmf1, Mrpl19,
Hk2, Loxl3, Dok1, Mrpl53, ENSMUSG00000087578, Nat8f4, Anxa4, Slc41a3, Mrps25, Eogt, Gm44065, Mitf, Vhl, Mkrn2, Efcab12, Zfp239, Csgalnact2, Hdhd5, Bcl2l13, Bid, Apobec1, Spsb2, Tpi1, Mlf2, Tapbpl,
Tnfrsf1a, ENSMUSG00000107946, Gm47861, Apold1, ENSMUSG00000087277, Gm44428, Ergic2, 4732416N19Rik, Gm17216, Ipo8, 2610017A05Rik, Amn1, Resf1, Myadm, Ndufa3, Pira12, Ppp1r12c, Isoc2a, Zfp772, ENSMUSG00000098900, ENSMUSG00000110105, Bicra, Nectin2, Zfp109, Kcnn4,
Phldb3, Pou2f2, Gsk3a, Megf8, Supt5, Rps16, ENSMUSG00000077711, Plekhg2, Rinl, Ggn, Spint2, Zfp74, ENSMUSG00000063623, Zfp568, Zfp82, Cox7a1, Gm12758, ENSMUSG00000086526, Cebpg, Dpy19l3, Ccne1, 2610021A01Rik, 2310002F09Rik, Rras, Snrnp70,
Gys1, Ruvbl2, Izumo1, ENSMUSG00000109602, Lmtk3, Grin2d, Tmem143, Syngr4, Htatip2, Tubgcp5, Cyfip1, Lrrk1, Chaserr, Akap13, Mrps11, Mrpl46, Aen, Pex11a, Wdr93, Zfp710, Unc45a, Fes, Pde8a, Btbd1, Zfand6,
Picalm, 2310010J17Rik, Rsf1, Aamdc, Rnf169, Ucp2, Fchsd2, Atg16l2, Trim34a, Trim5, Trim30a, Dennd5a, Plekha7, Snord14a, Rps13, Gm44777, Rps15a, Smg1, 4930583K01Rik, Thumpd1, Rexo5, Eri2, Polr3e, Slc68a2, Cdr2,
Gm44663, Apobr, Tmem219, Cdipt, Cdiptos, Mvp, ENSMUSG00000090460, Itgal, Zfp747, Zfp629, Gm21974, Vkorc1, Mcmbp, 2310057M21Rik, Oat, Ptpre, 9430038I01Rik, Lrrc27, Stk32c, Gm45328, Gm16201, Spef1l, Tspan4, Mob2, Lsp1,
Tspan32os, Slc67a1, Nap1l4, Tnfrsf26, E230032D23Rik, Mrgpre, Ppfia1, Arglu1, Mir7654, Mcph1, Xkr5, ENSMUSG00000110127, Fnta, Rnf170, Hook3, Gm45692, Gm45371, Plpbp, ENSMUSG00000091154, Rab11fip1, Eif4ebp1, Gsr, Dctn6, AI429214, Clcn3,
ENSMUSG00000045746, Homer3, Ifi30, ENSMUSG00000110575, Il12rb1, Ccdc124, Rpl18a, Tmem221, Jak3, Hsh2d, Med26, Slc10a7, Smarca5, Gm26887, Trmt1, Trir, N4bp1, ENSMUSG00000098434, Brd7, Nudt21, Ogfod1, Nup93, Nlrc5, ENSMUSG00000097194, Cpne2,
Tk2, Cmtm3, ENSMUSG00000064494, Atp6v0d1, Ripor1, Carmil2, Edc4, Pkd1l3, Adat1, Nudt7, Atmin, 1700030J22Rik, Slc7a5, ENSMUSG00000074052, Cyba, Mvd, Cdt1, Vps9d1, Fanca, Abcb10, Galnt2, Egln1, Irf2bp2, Gm26397, Tomm20,
1700019J19Rik, Sesn3, Zfp558, Zfp426, Eif3g, Cdkn2d, AB124611, Ldlr, ENSMUSG00000097155, Swsap1, Elof1, ENSMUSG00000111856, Zfp599, Gm39307, Zbtb44, Msantd2, Siae, Spa17, Gm48710, ENSMUSG00000111167, Arhgef12, C2cd2l, Vps11, Cenatac, Gm48720,
Mpzl3, Gm48840, Gm47175, Neil1, Adpgk, Parp6, Pkm, Lrrc49, Kif23, Rpl4, Zwilch, Parp16, Plekho2, Zfp609, Ppib, Snx1, Ca12, Rora, Mns1, Gclc, C920006O11Rik, Cep162, 9330159M07Rik, Gm26611, ENSMUSG00000102097,
Hemk1, ENSMUSG00000102300, Hyal3, Naa80, Gm20661, Nicn1, Scap, Ptpn23, Prss43, Gpd1l, Plcd1, Ano10, Exosc7, Zdhhc3, Limd1, ENSMUSG00000110834, 2010315B03Rik, Ppp2r3d, Ndufb11, Rbm10, Araf, Zfp300, Slc25a5, Steep1, Sash3,
Bcorl1, Enox2, Rap2c, Mospd1, Cd40lg, Fmr1, ENSMUSG00000098736, Tmem185a, F8a, Zfp275, Arhgap4, Naa10, ENSMUSG00000015290, Gk, Zfx, Eif2s3x, Msn, Efnb1, Nono, Sh3bgrl, Diaph2, Cstf2, Zmat1, Tmem164, Phf8,
Rragb, Mbtps2, Gm15201, Fancb, Mospd2, Gm15232, Mid1, Kdm5d, Eif2s3y, Lactb2, Rpl7, Paqr8, 6720483E21Rik, Ptp4a1, Zfp451, Arhgef4, Smim39, Fam168b, ENSMUSG00000102202, Arid5a, Ankrd39, Zap70, Gm37707, Il1rl2, Il18rap,
ENSMUSG00000101395, Gm31812, Osgepl1, Boll, Plcl1, Orc2, Gm15834, Ndufb3, Hycc2, Gm20257, Gm37760, Wdr12, Fastkd2, Mdh1b, Creb1, Ccnyl1, 2810408I11Rik, Fzd5, Kansl1l, Xrcc5, Gm29358, Ankzf1, Atg9a, Dnajb2, Farsb,
Gm37645, Gm38062, Slc16a14, Gm16092, Gm7592, Gm55258, Sp110, Gm16094, Sp140, Mir8096, Gigyf2, Glrp1, Cops8, Ramp1, Rnpepl1, 5033417F24Rik, Tsn, Rnu4atac, ENSMUSG00000107722, Ralb, Epb41l5, Cfap221, ENSMUSG00000101275, Gm37772, Gm28857,
Mapkapk2, Cdk18, Gm29629, Atp2b4, Btg2, Gm38140, Adipor1, Platr1, Kdm5b, Rnpep, Ipo9, Phlda3, Lad1, ENSMUSG00000097448, Ptprc, Nek7, Niban1, Ncf2, Gm38009, Slc19a2, 1700029M03Rik, Rcsd1, Cd247, Gm37856, Pogk,
Fcer1g, Slamf7, Slamf1, Cd84, Pea15a, Dusp23, Ifi214, Hnrnpu, Smyd3, Sccpdh, Tmem63a, Ephx1, Lbr, Rps6kc1, Flvcr1, ENSMUSG00000097845, Tatdn3, Nsl1, Ints7, Dtl, Lpgat1, Gm10516, Gm37055, Hhat, Lamb3,
Hsd11b1, Gm32250, Ipcef1, Nup43, Gm48614, 4930598N05Rik, Rab32, Cited2, Nhsl1, Tnfaip3, Aldh8a1, ENSMUSG00000097352, Med23, Themis, Rnf146, Gm30698, Mfsd4b3-ps, Gm48671, Asf1a, Chst3, Gm48086, Aifm2, Fam241b, Gm48353, Cabcoco1,
Zwint, Bcr, Gstt3, Gm20441, Prmt2, Pdxk, Kiss1r, R3hdm4, Mob3a, Slc39a3, Zbtb7a, Eef2, Tle6, BC024063, ENSMUSG00000112110, Hcfc2, Chst11, Gm19989, Gm16155, Eea1, ENSMUSG00000055108, Cep290, Tmtc3, Tmtc2, Gm15663,
Tbc1d15, Cnot2, Gm31593, Cpsf6, Gm15910, ENSMUSG00000111926, Xpot, Gm48875, Mir8104, ENSMUSG00000112417, Mirlet7i, ENSMUSG00000112237, Atp23, Ctdsp2, Os9, Dctn2, Mbd6, ENSMUSG00000092593, Prim1, Spryd4, Timeless, Pan2, Esyt1, Gm29585, Gdf11,
Tespa1, Selenom, Pes1, Nefh, Kremen1, Znrf3, Ppia, Meis1, Fam161a, Xpo1, Gm12108, Trim41, Or2v1, Ifi47, Mapk9, Clk4, Msantd5l, Trappc2b, Vdac1, Slc36a3os, G3bp1, Larp1, Mprip, Mief2, Sack1g,
Gm12305, Pik3r6, Slc25a35, Vamp2, Alox8, Wrap53, Trp53, Cd68, Polr2a, Zbtb4, Kctd11, Dvl2, Dlg4, Bacc1, Arrb2, Slc25a11, Rnf167, C1qbp, Nlrp1a, Nlrp1b, Txndc17, 4933427D14Rik, Gm57849, Xaf1, Spns3,
Ankfy1, Haspin, Pafah1b1, Srr, Smg6, Mir132, Mir212, Rtn4rl1, Pitpna, Nxn, Trp53i13, Traf4, Nlk, ENSMUSG00000085941, ENSMUSG00000055072, Evi2b, 5730455P16Rik, Zfp207, Cct6b, Zfp830, Slfn8, Appbp2, Appbp2os, Gm11489, Vezf1,
Tmem100, Rsad1, Acsf2, Ppp1r9b, Dlx4, Gm11534, ENSMUSG00000099107, ENSMUSG00000099133, Hoxb4, Tbkbp1, Socs7, ENSMUSG00000085586, ENSMUSG00000093004, Cacnb1, Gm11629, Ikzf3, Gm12348, Hspb9, Rdm1, ENSMUSG00000065767, Dusp3, Cfap97d1, Mpp2, Rundc3a, Kif18b,
ENSMUSG00000085733, Itgb3, Cyb561, Gm9910, Map3k3, Limd2, ENSMUSG00000075480, Cd79b, Nol11, Prkca, Gna13, Gm11696, Gm11674, 4732490B19Rik, Cdc42ep4, Kif19a, Cd300ld3, Hid1, Unk, Gm11729, Syngr2, Gm20708, Mir1932, Metrnl, Ncoa1,
Itsn2, Gm3625, Atad2b, Laptm4a, Gm48607, Rock2, Gm19196, Gm29541, Dus4l, Cog5, 5430401H09Rik, Ccdc71l, Sypl1, 4933406C10Rik, Polr1f, Arl4a, Dtd2, ENSMUSG00000064663, 1700031P21Rik, Brms1l, ENSMUSG00000099250, ENSMUSG00000105145, ENSMUSG00000105398, Atl1, Map4k5,
Frmd6, ENSMUSG00000113900, Timm9, 2700049A03Rik, ENSMUSG00000073000, Fut8, ENSMUSG00000112150, Plek2, Zfp36l1, Susd6, Gm47941, Acot2, Rnf113a2, Jdp2, Gm47863, Ift43, Gm47207, Itpk1, Gm47648, Gm16084, Evl, Ppp2r5c, Gm19605, ENSMUSG00000113361, Zfp839,
Rcor1, Traf3, 5033406O09Rik, Pld4, 9230104M06Rik, Ighv8-6, ENSMUSG00000094787, Ighv1-58, Akr1c12, ENSMUSG00000053499, Ggps1, Arid4b, Elmo1, Aoah, H3c10, ENSMUSG00000105014, H2ac14-ps, ENSMUSG00000105238, H2bc14, Zfp184, Gm11280, H4c6, H1f4, H1f2, ENSMUSG00000085603,
Gmnn, Sox4, Irf4, Gm29458, Gm47061, ENSMUSG00000100071, Dtnbp1, Cks2, Sfxn1, Gm16578, Cltb, Tspan17, Uimc1, Dok3, Gkap1, Golm1, Ctla2b, Gm49392, Gm49359, Zfp934, ENSMUSG00000096098, Cdk20, ENSMUSG00000113696, Slc12a7, Cep72,
Rfesd, Gm55122, ENSMUSG00000089940, Rps23, A630019I02Rik, ENSMUSG00000093106, Enc1, Bdp1, Smn1, Naip6, Ccdc125, Gm37830, Gm41043, Pik3r1, Cwc27, Srek1ip1, ENSMUSG00000042590, Pde4d, Mir1904, Il6st, Tcstv4, Gm48321, Rtraf, ENSMUSG00000114937, Usp54,
ENSMUSG00000099966, Chchd1, ENSMUSG00000097577, Gm23502, ENSMUSG00000114288, Anxa11, Gm49616, Rft1, Pbrm1, Gnl3, Nt5dc2, Dnah1, Gm49217, Ankrd28, Ercc6, Bmpr1a, Gm49032, Gm49342, Pnp, Zfp219, Carmil3, Dcaf11, ENSMUSG00000053588, Dhrs1, Nop9,
Ripk3, Gm8971, Lats2, Gm49361, ENSMUSG00000090881, Phf11b, Cab39l, Setdb2, Spata13, Mipep, Mipepos, Tnfrsf19, Arl11, Spryd7, ENSMUSG00000102151, Ints6, Ctsb, Ppp2r2a, Gm4240, Dok2, Rb1, Gm30246, Epsti1, ENSMUSG00000088971, Mycbp2,
Gm49768, Ipo5, Ttc33, ENSMUSG00000087532, ENSMUSG00000115116, Wdr70, Dnajc21, ENSMUSG00000115641, Cpq, Fbxo43, Gm34150, Eif3e, Ext1, Gm9920, Zfp572, Gm2682, Efr3a, Tmem71, Gm17035, Peg13, Dennd3, Slc45a4, Arc, Ly6e, Sack1h,
Iqank1, Gpt, Lrrc24, Myh9, Gm22107, ENSMUSG00000068226, Gm49510, Triobp, H1f0, Gm49544, Kdelr3, Gm16575, Apobec3, Atf4, 4930483J18Rik, Aco2, Phf5a, Srebf2, Naga, Brd1, Slc38a1, Rapgef3, Spmip11, Cacnb3, Tmbim6,
Dip2b, Tfcp2, Cela1, Fignl2, Espl1, Gm49479, Nlrc3, Nagpa, Litaf, 4930509G22Rik, Nde1, Ube2v2, Cebpd, Gm18334, Tmem191, Slc7a4, Dgcr6, Ranbp1, Trmt2a, Klhl24, Alg3, Eef1akmt4, Eef1ece2, Gm49607, Tra2b,
Gm15651, Dgkg, Rfc4, ENSMUSG00000116733, Rtp4, Gm31814, A230028O05Rik, Ccdc50, ENSMUSG00000116946, Senp5, Tfrc, Iqcg, Rpl35a, Ildr1, Lrrc58, 4932412D23Rik, Gm49734, Gtpbp8, Plcxd2, Cd96, Trat1, G730013B05Rik, Zbtb11, ENSMUSG00000102101, Cmss1,
Cpox, Nrip1, Gm45029, Mir155, Ifnar2, ENSMUSG00000085337, Son, Atp5po, ENSMUSG00000087190, Runx1, Brwd1, ENSMUSG00000117289, Snx9, Rnaset2a, Gm49673, T2, 1700010I14Rik, Agpat4, Slc22a1, Igf2r, ENSMUSG00000089525, Pkmyt1, ENSMUSG00000117488, Rnps1, D330041H03Rik,
Ndufb10, Lmf1, Haghl, Gm16278, Pigq, Mrpl28, Phf1, Nudt3, Gm49741, Taf11, Anks1, Def6, ENSMUSG00000002250, Fance, Stk38, Srsf3, Gm16196, Tmem217, Rnf8, ENSMUSG00000098374, ENSMUSG00000117376, Ubash3a, Slc37a1, ENSMUSG00000118295, ENSMUSG00000013562,
Gm26549, Pglyrp2, Zfp563, H2-K2, H2-K1, Ring1, Mir219a-1, Gm26940, Mir219c, H2-Oa, H2-DMb2, Zbtb12, Vars1, Tnf, Ier3, ENSMUSG00000098716, Atat1, ENSMUSG00000092374, Rpp21, Enpp5, Slc29a1, F630040K05Rik, Gtpbp2, Lrrc73, Rpl7l1,
Tbcc, Tfeb, Treml2, Plcl2, Efhb, Slc25a23, Crb3, Spdyaos, Nlrc4, Heatr5b, Gpatch11, Sos1, Thumpd2, Mta3, ENSMUSG00000117431, Lrpprc, ENSMUSG00000117361, Gm22542, Foxn2, Gm7400, Mapre2, Zscan30, Galnt1, Tpgs2, AW554918,
Map3k2, Gypc, Camk4, ENSMUSG00000097710, Apc, Gm10548, Fam53c, Matr3, C330008A17Rik, Gm50199, Gnpda1, Dmxl1, Lmnb1, Gm50228, Sec11c, Cep192, 4930549G23Rik, Ldlrad4, Poli, Elac1, Acaa2, ENSMUSG00000117888, Cyb5a, Cd226, Tmx3,
Ppp6r3, 1810055G02Rik, Gm36608, Unc93b1, Pitpnm1, Ptprcap, Tbc1d10c, Gm50230, Rad9a, Gm30082, Ssh3, Rab1b, Gm31166, Rnaseh2c, Snx15, Map4k2, Vegfb, Nudt22, Trpt1, Naa40, Spindoc, ENSMUSG00000099923, Atl3, Uqcc3, A430093F15Rik,
Cd6, Tmem109, Ms4a7, Ms4a4c, Ms4a6c, ENSMUSG00000099757, Stx3, Fam111a, Gna14, Rfk, Fxn, Ifit1bl1, Btaf1, Cpeb3, Pdlim1, Zdhhc16, Exosc1, Pi4k2a, Sfxn3, Gm50196, Gsto1, Add3, Casp7, Dclre1a, Nhlrc2,
Shtn1, Eif3a, Grk5, Rpp38, Gm13256, Gm37520, Gm13293, Il2ra, Mir7655, 4930447M23Rik, Enkur, Thnsl1, Nrarp, Sapcd2, C8g, Fbxw5, Card9, Snhg7os, Slc2a6, Olfm1, Gtf3c5, Spaca9, Ak8, Ntng2, 6530402F18Rik,
Set, Phyhd1, Dolk, Nup188, Crat, Cstad, ENSMUSG00000090157, Eeig1, Gapvd1, Psmd5, Glt6d2, Ggta1, ENSMUSG00000108210, Nr6a1, Arl6ip6, Cytip, Gm13565, Cobll1, ENSMUSG00000086881, Scn2a, Nostrin, Dync1i2, Map3k20, Chrna1os, Ift70a2,
Ift70a1, Nckap1, Ctnnd1, Slc43a1, Slc43a3, Meis2, ENSMUSG00000099470, Ccdc32, Astl, Bub1, AI847159, ENSMUSG00000103532, Slc20a1, Sirpa, Stk35, Smox, AU019990, Ndufaf5, Esf1, Cst7, Apmap, Acss1, E130215H24Rik, Gins1, Sdcbp2,
ENSMUSG00000084935, Cdk5rap1, Zfp341, ENSMUSG00000097602, Ahcy, ENSMUSG00000109877, Norad, Rbl1, Blcap, Actr5, Lpin3, Gm16751, Ada, Dbndd2, ENSMUSG00000085129, Arfgef2, ENSMUSG00000085914, Gm20431, Peds1, ENSMUSG00000087648, ENSMUSG00000078902, ENSMUSG00000078872, Gm14413, Lsm14b, Gm17180,
Cables2, Slco4a1, Zfp512b, ENSMUSG00000088229, C030034L19Rik, Zfand1, Snx16, E2f5, Armc1, ENSMUSG00000048106, Gyg1, Mir7007, Ect2, 1700125G22Rik, Mynn, Dcun1d1, ENSMUSG00000085655, Cetn4, Bbs12, Gm43439, Gm42751, Mbnl1, Kpna4, Nmd3, Rapgef2,
6430573P05Rik, Map9, Trim2, Cd1d2, Pear1, Hdgf, Mef2d, Pmf1, Lmna, Entrep3, Krtcap2, Trim46, Efna1, Adam15, Zbtb7b, Ilf2, Selenbp1, Pi4kb, Sema6c, Mindy1, Cers2, ENSMUSG00000093424, Tars2, BC028528, H4c14,
Gm38227, H3c13, Nudt17, Man1a2, Lrig2, ENSMUSG00000105659, Cttnbp2nl, Gstm1, Cdc14a, Mcub, Ostc, ENSMUSG00000104859, Lef1os1, Bank1, H2az1, ENSMUSG00000105676, Dnajb14, Eif4e, Mir1956, Gbp5, Sh3glb1, Sdcbp, Chd7, Tmem67, Rbm12b2,
Pip4p2, Tmem64, Mob3b, Atp8b5, 1700055D18Rik, Ccdc180, Coro2a, Galnt12, Zfp189, Mrpl50, Abca1, Ecpas, Gng10, Pole3, 4933430I17Rik, Tmem268, Tnfsf8, Tlr4, Rraga, Gm24468, E130102H24Rik, Pde4b, Acot11, Ndc1, Faf1,
Foxd2, Foxd2os, ENSMUSG00000028698, Ipp, Prdx1, Eif2b3, Slc2a1, Hivep3, Exo5, Gm12915, Cdca8, Airim, Sfpq, Smim12, Zscan20, Zbtb8a, Hdac1, Lck, Mir8119, Ccdc28b, Phactr4, Themis2, ENSMUSG00000081647, Mir700, Rcan3,
Cnr2, Zfp46, ENSMUSG00000066178, Ece1, Padi2, Fbxo42, Spen, ENSMUSG00000048406, Casp9, Pramel12, Zfp268, Zfp933, 2510039O18Rik, Agtrap, Mtor, Pgd, Ube4b, Gm13091, A430005L14Rik, Gm20421, Ski, Prkcz, Gtpbp10, A630072M18Rik, Ptpn12,
Napepld, Srpk2, Rint1, Rbm33, Nrbp1, Gm9970, Slc4a1ap, Supt7l, Fosl2, Yes1, ENSMUSG00000107277, Ywhah, Poln, Haus3, Mxd4, Crmp1, Gm42555, Qdpr, Arap2, Tlr6, Pds5a, Rhoh, ENSMUSG00000106768, Nsun7, Txk,
Slain2, ENSMUSG00000052154, Cep135, Aasdh, Hopx, ENSMUSG00000087541, Rest, Polr2b, Noa1, Cenpc1, Pf4, 2010109A12Rik, Ccni, Gm33370, Paqr3, Antxr2, Gm42759, Gm17092, Hnrnpd, Cops4, ENSMUSG00000087786, Gm15777, Hsd17b11, Nudt9, Gm43545,
Spp1, Gm42793, Glmn, Rpap2, Gm26692, ENSMUSG00000105421, Ddx51, Noc4l, Srrd, Hps4, Usp30, Myo1h, Cabp1, ENSMUSG00000094377, Gcn1, Vsig10, ENSMUSG00000072688, Acad12, A930024E05Rik, Orai1, ENSMUSG00000106555, Gm38102, Denr, Ccdc62, Gm43661,
Pitpnm2, Cdk2ap1, Cct6a, Crcp, Gm43481, Abhd11, Tbl2, Orai2, Ufsp1, Mir8116, Slc12a9, Mepce, Zcwpw1, Mblac1, Iqce, Kdelr2, Gm20635, Gm15408, Alox5ap, N4bp2l2, Mios, Tmem168, Mdfic, ENSMUSG00000098567, ENSMUSG00000098767,
ENSMUSG00000098874, Fscn3, Ube2h, 1700095J07Rik, Copg2, ENSMUSG00000085321, 2210408F21Rik, Gm13844, Wdr91, Ephb6, ENSMUSG00000044867, Gimap5, Gimap3, Tmem176a, Tmem176b, Gpnmb, ENSMUSG00000099068, ENSMUSG00000108060, Prr15, 9130019P16Rik, Gm44185, Pde1c, Vopp1, Il12rb2, Rpia,
Gm23485, Vamp8, Mat2a, Particl, Sh2d6, Gm17034, Wbp1, Actg2, Snrnp27, Gfpt1, ENSMUSG00000108120, Tpra1, Zxdc, Suclg2, Arl6ip5, Foxp1, Gm20705, ENSMUSG00000088699, ENSMUSG00000107558, Brk1, Tatdn2, Tmem40, Plxnd1, Tmcc1, Washc2,
9530062K07Rik, Ninj2, Il17ra, Phc1, Foxj2, Gm26826, Gm20531, Lpar5, Gapdh, ENSMUSG00000101191, Ferry3, Ccnd2, Cd69, H4c16, Gm43969, Arhgdib, Dera, Cmas, Itpr2, Ccdc91, ENSMUSG00000072660, Gm9567, Lilra6, Gm15931, Zfp579,
Gm16306, Smim17, Trim28, Lig1, Zswim9, Pglyrp1, Eml2, Mir330, Ercc2, Mark4, Ppp1r37, Bcam, Gm26600, Gm44651, Atp1a3, Zfp574, Pafah1b3, Lipe, 4732471J01Rik, B9d2, Egln2, Snrpa, Actmap, Numbl, ENSMUSG00000084974,
Sertad3, Akt2, Gm26891, Rasgrp4, Yif1b, Zfp940, Gm26554, Zfp420, Capns1, Garre1, Ankrd27, Rgs9bp, Plekhf1, Gm44818, Klk8, 1700008O03Rik, Med25, Mir150, ENSMUSG00000110279, Gm45713, Flt3l, Kash5, Ppfia3, Mtag2, Gm45619,
Ntf5, ENSMUSG00000076036, Bax, Ldha, Uevld, Gas2, Chd2, Agbl1, Isg20, Gm21057, ENSMUSG00000108757, Gm45206, Prc1, Gm15880, Gm10160, 2610206C17Rik, Clns1a, Rsf1os2, Myo7a, Acer3, Gdpd5, Gm44545, Art2b, Rhog, Trim6,
ENSMUSG00000052749, Trim30d, Snora3, Zfp143, ENSMUSG00000073867, Ampd3, Cyp2r1, Pik3c2a, ENSMUSG00000108461, Itpripl2, Gde1, Mosmo, ENSMUSG00000097343, Eef2k, Mettl9, ENSMUSG00000053358, Prkcb, Mir7058, Fimp1, Pagr1a, Pagr1b, Dctpp1, Sephs2, Gm44729, Zfp768,
Zfp747l1, Hsd3b7, Stx4a, Ate1, Nsmce4a, Hmx2, Lhpp, Abraxas2, Fgfr2, Ctbp2, 5830432E09Rik, Mki67, Cfap46, Ifitm2, Gm45717, Sigirr, Tnni2, Kcnq1ot1, Pex11g, Gm44776, ENSMUSG00000109291, Rab20, Mcf2l, Rasa3, Tdrp,
ENSMUSG00000098322, Smim19, Slc20a2, Ank1, Adam3, Ash2l, Pomk, ENSMUSG00000087981, Rbpms, Gm29243, Gm38414, Lrp2bp, Ankrd37, Acsl1, Nek1, Cbr4, Psd3, Zfp963, Slc25a42, Ano8, Niban3, Zfp882, Klf2, F2rl3, Hmox1,
Mcm5, Mmaa, ENSMUSG00000097174, Inpp4b, Tbc1d9, ENSMUSG00000074228, Mir27a, Mir24-2, Mir23a, Gm26532, Mir3074-2, Zswim4, Nacc1, G430095P16Rik, ENSMUSG00000087685, Best2, Tnpo2, 4921524J17Rik, 1700051O22Rik, Tent4b, Nod2, Dok4, Rrad, Gm33023, Nutf2,
ENSMUSG00000110586, Slc12a4, Smpd3, Ddx19a, Mlkl, Znrf1, Gm37497, Aprt, Trappc2l, Galns, A530010L16Rik, Mc1r, Nup133, Gm45890, Map10, Gm45746, Itgb1, Gm10717, Cwf19l2, Maml2, Izumo1r, Slc36a4, S1pr2, Acp5, Aplp2,
Prdm10, Fli1, St3gal4, Vwa5a, Ubash3b, Sc5d, Tlcd5, Thy1, Gm47205, Cd3d, Cd3e, Scn2b, Nxpe4, ENSMUSG00000063543, Ppp2r1b, Ireb2, Etfa, Cox5a, Pml, Nptn, Hexa, Gm20275, Pias1, Gm48855, ENSMUSG00000095738,
Pif1, Sltm, ENSMUSG00000096559, ENSMUSG00000065037, ENSMUSG00000087052, Cgas, Eef1a1, Dop1a, Snhg5, 9430037G07Rik, Bcl2a1d, Gm37560, Slc9a9, ENSMUSG00000100522, Rasa2, Pxylp1, Nck1, Stag1, Uba5, Acad11, Wdr82, Twf2, Tex264, Cish, Gm17040,
Uba7, Inka1, Mst1, Usp4, Cripto, Mlh1, Epm2aip1, Arpp21, Clasp2, ENSMUSG00000052724, Tgfbr2, Gm4668, Acvr2b, Csrnp1, Xirp1, Gm47050, Gm17157, Tmem42, Gm9856, Gm49323, Wdr13, Bcor, Usp9x, Upf3b, Xiap,
ENSMUSG00000087365, 3830403N18Rik, Htatsf1, Renbp, Mecp2, Lage3, Pls3, Klhl15, Dlg3, Rps4x, Atrx, P2ry10, Hmgn5, Armcx2, Tceal9, Tbc1d8b, Eif1ax, Ctps2, Tmsb4x, G530011O06Rik, Rdh10, Stau2, Gm38342, Kcnq5, Ogfrl1,
Dnaaf6rt, ENSMUSG00000086727, Dst, Mir6896, ENSMUSG00000101223, Plekhb2, Sema4c, Gm18828, ENSMUSG00000089767, Map4k4, Il18r1, ENSMUSG00000094497, ENSMUSG00000100701, Gm8326, Gm28151, Gm37535, Gm17767, Coq10b, ENSMUSG00000103030, Satb2, ENSMUSG00000089822, Tmem237, ENSMUSG00000097573, ENSMUSG00000103822, Raph1,
Ino80d, Ino80dos, Gm28981, Plekhm3, Acadl, Ikzf2, ENSMUSG00000093956, Igfbp2, Tns1, Rufy4, Tmbim1, Cnot9, Usp37, Prkag3, Zfand2b, Dnpep, Speg, Gm47791, Agfg1, ENSMUSG00000093782, Gpr55, ENSMUSG00000088371, Drc11, 4930434B07Rik, Gm28199,
Lrrfip1, Espnl, Gm17090, Hes6, Hdac4, Otos, Gpr35, Macir, Gm53038, 1810006J02Rik, Gm29013, ENSMUSG00000100247, Gm29454, ENSMUSG00000101224, Dbi, 3110009E18Rik, ENSMUSG00000086706, Slc41a1, Pik3c2b, Zbed6, Zc3h11a, Optc, Gm15851, Syt2, Tmem9,
Kif21b, Gm15850, Camsap2, ENSMUSG00000104509, Zfp281, Platr23, Gm4258, Gm37777, Cdc73, Uchl5, Ro60, Gm29170, ENSMUSG00000077516, Prg4, Hmcn1, Gm47995, Tsen15, C230024C17Rik, Glul, Teddm2, Mir8114, Gm28286, A830008E24Rik, Gm29282, Ier5,
Cryzl2, Cop1, Rabgap1l, ENSMUSG00000102817, Fasl, Sell, Gm26685, 4930568G15Rik, Creg1, Gm16565, ENSMUSG00000102363, ENSMUSG00000103400, ENSMUSG00000088246, Aldh9a1, Mgst3, Sh2d1b1, Olfml2b, Fcgr4, Ppox, Vangl2, Gm37145, Slamf9, Cfap45, Ifi206, Ifi208
